# WAY-629396

Organism: Homo sapiens
Source: Probes & Drugs

Targets (4):
- TGR: biochemical pActivity 4.75
- ALDH1A1 (aldehyde dehydrogenase 1 family member A1): biochemical pActivity 4.4
- MAPT (microtubule associated protein tau): biochemical pActivity 4.75
- POLB (DNA polymerase beta): biochemical pActivity 4.25
